Organism: Caenorhabditis elegans
Source: GTRD 18.06
Method: at least one ChIP-seq meta-cluster of the factor in the promoter, -1000 to +100 bp from the transcription start site

Bound genes (43):
- T03F7.8 (ncRNA)
- ZK265.10 (ncRNA)
- T06H11.t2 (tRNA-Arg)
- chst-1 (Carbohydrate sulfotransferase chst-1)
- F36H1.17 (ncRNA)
- C51F7.3 (ncRNA)
- T02E1.9 (ncRNA)
- C04G6.12 (ncRNA)
- K11H3.11 (ncRNA)
- K11H3.t2 (tRNA-Ser)
- T06H11.17 (ncRNA)
- Y43F8C.22 (ncRNA)
- D1046.11 (ncRNA)
- F15G9.8 (ncRNA)
- H09I01.2 (ncRNA)
- K11H3.9 (ncRNA)
- C41C4.9 (uncharacterized protein)
- D1046.6 (ncRNA)
- mir-51 (ncRNA)
- F32E10.10 (ncRNA)
- ZK994.7 (ncRNA)
- T06H11.18 (ncRNA)
- T07H6.t2 (tRNA-Ala)
- K01G5.10 (Haloacid dehalogenase-like hydrolase domain-containing protein 3)
- H09I01.4 (ncRNA)
- 21ur-13979 (ncRNA)
- sre-23 (Serpentine Receptor, class E (Epsilon))
- D1046.t1 (tRNA)
- F15G9.t1 (tRNA-Ala)
- lev-9 (Protein lev-9)
- ZC455.t1 (tRNA-Ser)
- mom-1 (Protein-serine O-palmitoleoyltransferase porcupine)
- W03C9.9 (ncRNA)
- C51F7.4 (ncRNA)
- F15G9.t2 (tRNA-Ala)
- T03F7.14 (ncRNA)
- srpr-1.1 (ncRNA)
- T06C12.16 (ncRNA)
- ZC455.14 (ncRNA)
- tasp-1 (TASPase homolog)
- ZK994.t2 (tRNA-Lys)
- C41C4.11 (ncRNA)
- mrps-28 (Mitochondrial Ribosomal Protein, Small)

Factor: che-1 (C2H2-type domain-containing protein;Transcription factor che-1)
